T cell
Danio rerio, ZFIN single-gene phenotypes, by affected structure or process

A type of lymphocyte whose defining characteristic is the expression of a T cell receptor complex.

Identifier: ZFA:0009046
Synonyms: immature T cell; immature T lymphocyte; immature T-cell; immature T-lymphocyte; mature T cell; mature T lymphocyte
Parent terms: is a lymphocyte
Child terms with annotated genes: alpha-beta T cell (2); gamma-delta T cell (1)
Aspect: zebrafish anatomy

Genes whose perturbation gives this phenotype (31):
- mfn2 (mitofusin 2): (decreased amount) WT + MO2-mfn2 ZDB-PUB-140712-11
- bcl11ba (BCL11 transcription factor B a): (absent) WT + MO1-bcl11ba ZDB-PUB-161215-12; (absent) WT + MO1-bcl11ba ZDB-PUB-211214-34; (absent) cz2Tg + MO1-bcl11ba ZDB-PUB-161215-12
- rpl22l1 (ribosomal protein L22-like 1): (aplastic/hypoplastic) WT + MO1-rpl22l1 ZDB-PUB-130312-35
- klf9 (KLF transcription factor 9): (decreased amount) WT + MO1-klf9 ZDB-PUB-171004-6
- kalrnb (kalirin RhoGEF kinase b): (decreased amount) WT + MO1-kalrnb ZDB-PUB-140712-11
- akap10 (A-kinase anchoring protein 10): (decreased amount) WT + MO1-akap10 ZDB-PUB-140712-11
- psmd13 (proteasome 26S subunit, non-ATPase 13): (decreased amount) WT + MO1-psmd13 ZDB-PUB-140712-11
- med12 (mediator complex subunit 12): (absent) med12<gl10/gl10> ZDB-PUB-110914-17
- rpl22 (ribosomal protein L22): (aplastic/hypoplastic) WT + MO1-rpl22 ZDB-PUB-130312-35
- zap70 (zeta chain of T cell receptor associated protein kinase 70): (absent) zap70<y442/y442>; sd2Tg; y1Tg ZDB-PUB-160908-2
- tbl3 (transducin beta like 3): (absent) cz1Tg + MO1-tbl3 ZDB-PUB-120605-3; (absent) cz1Tg + MO2-tbl3 ZDB-PUB-120605-3
- il2rga (interleukin 2 receptor subunit gamma a): (absent) il2rga<mdu4/+>; il2rga<mdu2/+> ZDB-PUB-151122-1
- myd88 (MYD88 innate immune signal transduction adaptor): (decreased amount) TU + MO1-myd88 ZDB-PUB-141230-19
- tnfrsf1b (tumor necrosis factor receptor superfamily, member 1B): (absent) WT + MO2-tnfrsf1b ZDB-PUB-161220-10
- tnfaip3 (tumor necrosis factor, alpha-induced protein 3): (increased amount) tnfaip3<dgi4/dgi4>; vcc4Tg ZDB-PUB-201120-49
- kalrna (kalirin RhoGEF kinase a): (decreased amount) WT + MO1-kalrna ZDB-PUB-140712-11
- rcor1 (REST corepressor 1): (decreased amount) WT + MO2-rcor1 ZDB-PUB-140712-11
- phf6 (PHD finger protein 6): (decreased amount) phf6<cmg105/+>; zdf8Tg ZDB-PUB-201201-2
- sox10 (SRY-box transcription factor 10): (decreased amount) WIK + MO1-sox10 ZDB-PUB-170411-2
- nfkbiaa (nuclear factor of kappa light polypeptide gene enhancer in B-cells inhibitor, alpha a): (increased amount) TU + MO1-nfkbiaa ZDB-PUB-141230-19
- tfap2a (transcription factor AP-2 alpha): (decreased amount) tfap2a<ts213/ts213> ZDB-PUB-170411-2
- cisha (cytokine inducible SH2 containing protein a): (increased amount) WT + MO2-cisha ZDB-PUB-140520-13
- bcas2 (BCAS2 pre-mRNA processing factor): (absent) bcas2<hzu11/hzu11> (AB) ZDB-PUB-181130-2
- tnfa (tumor necrosis factor a (TNF superfamily, member 2)): (absent) WT + MO4-tnfa ZDB-PUB-161220-10
- top3a (DNA topoisomerase III alpha): (decreased amount) top3a<t22406/t22406> (TU) ZDB-PUB-100719-44; (decreased amount) top3a<fr17/fr17>; fr101Tg ZDB-PUB-100719-44
- pdia5 (protein disulfide isomerase family A, member 5): (decreased amount) WT + MO1-pdia5 ZDB-PUB-140712-11
- tlr4bb (toll-like receptor 4b, duplicate b): (decreased amount) TU + MO1-tlr4bb ZDB-PUB-141230-19
- npas4l (neuronal PAS domain protein 4 like): (absent) npas4l<s5/s5> ZDB-PUB-111205-10; (absent) npas4l<sm0/sm0> ZDB-PUB-111205-10
- rb1 (retinoblastoma 1): (apoptotic process increased occurrence) rb1<sm11/sm11>; zf411Tg ZDB-PUB-171213-5; (cell maturation decreased occurrence) rb1<sm11/sm11>; zf411Tg ZDB-PUB-171213-5
- jam3b (junctional adhesion molecule 3b): (absent) jam3b<sa37/sa37> ZDB-PUB-191220-3
- pdgfra (platelet-derived growth factor receptor, alpha polypeptide): (decreased amount) WIK + MO1-pdgfra ZDB-PUB-170411-2; (decreased amount) pdgfra<b1059/b1059> ZDB-PUB-170411-2
